protein localization to endoplasmic reticulum
Homo sapiens, Harmonizome dataset GO Biological Process Annotations 2023

A process in which a protein is transported to, or maintained in, a location within the endoplasmic reticulum. (Gene Ontology, GO_0070972)

Link: http://amigo.geneontology.org/amigo/term/GO_0070972
Set type: biological process
Association: gene-biological process associations from curated gene annotations
Measurement: association by literature curation

Genes (17):
- KDELR2 (KDEL endoplasmic reticulum protein retention receptor 2)
- GABARAPL2 (GABA type A receptor associated protein like 2)
- GBF1 (golgi brefeldin A resistant guanine nucleotide exchange factor 1)
- BCAP31 (B cell receptor associated protein 31)
- FREY1 (Frey regulator of sperm-oocyte fusion 1)
- HSPA5 (heat shock protein family A (Hsp70) member 5)
- PPP1R15A (protein phosphatase 1 regulatory subunit 15A)
- BCAP29 (B cell receptor associated protein 29)
- RYR2 (ryanodine receptor 2)
- ANK2 (ankyrin 2)
- VAPA (VAMP associated protein A)
- DDRGK1 (DDRGK domain containing 1)
- LRRK2 (leucine rich repeat kinase 2)
- UBAC2 (UBA domain containing 2)
- MIA3 (MIA SH3 domain ER export factor 3)
- SEC16B (SEC16 homolog B, endoplasmic reticulum export factor)
- SEC16A (SEC16 homolog A, endoplasmic reticulum export factor)
